BH3-only proteins associate with and inactivate anti-apoptotic BCL-2 members
Homo sapiens, Harmonizome dataset Reactome Pathways

Link: http://www.reactome.org/PathwayBrowser/#/R-HSA-111453
Set type: pathway
Association: protein-pathway associations from curated pathways
Measurement: association by literature curation

Genes (8):
- BAD (BCL2 associated agonist of cell death)
- BBC3 (BCL2 binding component 3)
- BCL2 (BCL2 apoptosis regulator)
- BCL2L1 (BCL2 like 1)
- BCL2L11 (BCL2 like 11)
- BID (BH3 interacting domain death agonist)
- BMF (Bcl2 modifying factor)
- PMAIP1 (phorbol-12-myristate-13-acetate-induced protein 1)
